Gene set: triphosphatase
Species: Homo sapiens
Database: Harmonizome dataset GeneRIF Biological Term Annotations
Set type: biological term
Association: gene-biological term associations from literature-supported statements describing functions of genes
Measurement: association by literature curation

Genes (12):
- ATP7B (ATPase copper transporting beta)
- RBM8A (RNA binding motif protein 8A)
- EIF4A3 (eukaryotic translation initiation factor 4A3)
- MAGOH (mago homolog, exon junction complex subunit)
- SAR1A (secretion associated Ras related GTPase 1A)
- TRAPPC2 (trafficking protein particle complex subunit 2)
- ARHGEF26 (Rho guanine nucleotide exchange factor 26)
- PREB (prolactin regulatory element binding)
- CASC3 (CASC3 exon junction complex subunit)
- ATL1 (atlastin GTPase 1)
- ITPA (inosine triphosphatase)
- FHIT (fragile histidine triad diadenosine triphosphatase)
